Disease: immunodeficiency 44
Species: Rattus norvegicus
Database: Alliance of Genome Resources disease annotations
Description: A primary immunodeficiency disease characterized by increased susceptibility to viral infections and adverse multisystemic reaction to vaccination with apparent defects in mitochondrial fission and fusion that has material basis in homozygous or compound heterozygous mutation in the STAT2 gene on chromosome 12q13.3.
Identifier: DOID:0111975
Synonyms: IMD44; PRIMARY IMMUNODEFICIENCY WITH POST-MEASLES-MUMPS-RUBELLA VACCINE VIRAL INFECTION
Parent terms: is a autosomal recessive disease; is a primary immunodeficiency disease
Evidence codes: IEA electronic annotation

Associated genes (1):
- Stat2 (signal transducer and activator of transcription 2): implicated via orthology, IEA based on STAT2 (Hsa)
